Set: nuclear chromatin (GO:0000790)
Species: Caenorhabditis elegans
Database: WormEnrichr library Coexpression Predicted GO Cellular Component 2018
Set type: genes predicted for the term from their co-expression with genes already linked to it

Genes (51):
- hsr-9 (Protein hsr-9)
- klp-19 (Kinesin-like protein klp-19)
- atm-1 (Serine/threonine-protein kinase ATM)
- ubr-5 (E3 ubiquitin-protein ligase UBR5)
- cyk-4 (Rac GTPase-activating protein 1)
- scc-1 (Sister chromatid cohesion protein 1)
- sas-1 (C2 domain-containing protein)
- dna-2 (DNA replication ATP-dependent helicase/nuclease DNA2)
- mel-28 (Protein mel-28)
- smc-3 (Structural maintenance of chromosomes protein 3)
- ama-1 (DNA-directed RNA polymerase II subunit RPB1)
- npp-10 (Nuclear pore complex protein Nup98)
- top-2 (DNA topoisomerase 2 top-2)
- spd-5 (Spindle-defective protein 5)
- gcn-2 (Eukaryotic translation initiation factor 2-alpha kinase gcn-2)
- smc-4 (Structural maintenance of chromosomes protein 4)
- lin-13 (Zinc finger protein lin-13)
- sep-1 (Separin homolog sep-1)
- apc-1 (Anaphase-promoting complex subunit 1)
- aspm-1 (Calponin-homology (CH) domain-containing protein)
- zen-4 (Kinesin-like protein)
- phf-10 (PHD finger protein 10;PHD-type domain-containing protein)
- sftb-1 (Splicing factor 3B subunit 1 domain-containing protein)
- smc-6 (Structural maintenance of chromosomes protein 6 homolog smc-6)
- dpy-28 (Condensin complex subunit 1)
- nmy-2 (Myosin-11)
- emb-5 (Suppressor of Ty 6 homolog)
- gon-4 (GON-4-like protein)
- efl-1 (E2F/DP family winged-helix DNA-binding domain-containing protein)
- srgp-1 (Rho-GAP domain-containing protein)
- apc-17 (Anaphase-promoting complex subunit 1)
- scc-3 (Cohesin subunit scc-3)
- zyg-9 (Zygote defective protein 9)
- ani-1 (Anillin-like protein 1)
- pold-1 (DNA polymerase delta catalytic subunit)
- sin-3 (Paired amphipathic helix protein sin-3)
- him-1 (Structural maintenance of chromosomes protein 1)
- lex-1 (Tat-binding homolog 7)
- hcp-4 (HoloCentric chromosome binding Protein)
- trr-1 (Transcription-associated protein 1)
- hcp-1 (HoloCentric chromosome binding Protein)
- hcp-6 (Condensin-2 complex subunit hcp-6)
- tim-1 (Protein timeless homolog)
- isw-1 (Chromatin-remodeling complex ATPase chain isw-1)
- mes-4 (Histone-lysine N-methyltransferase mes-4)
- pole-1 (DNA polymerase epsilon catalytic subunit)
- prp-8 (Pre-mRNA-splicing factor 8 homolog)
- icp-1 (Inner centromere protein ARK-binding domain-containing protein)
- bmk-1 (Kinesin-like protein)
- spdl-1 (Spindly-like protein spdl-1)
- pqn-59 (Prion-like (glutamine/asparagine-rich) domain bearing protein pqn-59)
